# ADM

Organism: Homo sapiens
Source: Harmonizome dataset Pathway Commons Protein-Protein Interactions
Set type: interacting protein
Association: protein-protein associations from low-throughput or high-throughput protein-protein interaction data
Measurement: association by data aggregation

adrenomedullin. The protein encoded by this gene is a preprohormone which is cleaved to form two biologically active peptides, adrenomedullin and proadrenomedullin N-terminal 20 peptide. Adrenomedullin is a 52 aa peptide with several functions, including vasodilation, regulation of hormone secretion, promotion of angiogenesis, and antimicrobial activity. The antimicrobial activity is antibacterial, as the peptide has been shown to kill E. coli and S. aureus at low concentration. [provided by RefSeq, Aug 2014] (NCBI Entrez Gene Database, 133)

Genes (6):
RAMP2 CFH EDN1 MME RAMP3 CALCRL

Link: http://www.ncbi.nlm.nih.gov/gene/133
